# 4-trimethylammoniobutyraldehyde dehydrogenase (NAD+) activity

Organism: Arabidopsis thaliana
Source: Gene Ontology annotations
Aspect: molecular function
Evidence codes: IBA biological aspect of ancestor; IDA direct assay; IEA electronic annotation

Catalysis of the reaction: 4-(trimethylamino)butanal + NAD+ + H2O = 4-(trimethylamino)butanoate + NADH + 2 H+.

Genes annotated directly (2):
- ALDH10A9 (aldehyde dehydrogenase 10A9): enables, IDA PMID:32845293; IEA; IBA
- ALDH10A8 (aldehyde dehydrogenase 10A8): enables, IDA PMID:32845293; IEA; IBA

Identifier: GO:0047105
Parent terms: is a aldehyde dehydrogenase (NAD+) activity
